tubulin complex
Mus musculus, Gene Ontology annotations

A heterodimer of tubulins alpha and beta that constitutes the protomer for microtubule assembly.

Identifier: GO:0045298
Parent terms: is a protein-containing complex; part of cytoskeleton
Aspect: cellular component
Evidence codes: ISO sequence orthology; ISS sequence or structural similarity; NAS non-traceable author statement

Genes annotated directly (3):
- Mapt (microtubule-associated protein tau): part of, ISS; ISO
- Tubb4b (tubulin, beta 4B class IVB): part of, NAS PMID:3782288
- Tubb5 (tubulin, beta 5 class I): part of, NAS PMID:3782288
